idiopathic interstitial pneumonia
Saccharomyces cerevisiae S288C, Alliance of Genome Resources disease annotations

A pneumonia located in the lung parenchyma of unknown cause.

Identifier: DOID:2797
Synonyms: diffuse idiopathic pulmonary fibrosis; idiopathic fibrosing alveolitis; idiopathic interstitial pneumonias
Parent terms: is a interstitial lung disease; is a pneumonia
Evidence codes: IEA electronic annotation

Associated genes (2):
- TOR1 (phosphatidylinositol kinase-related protein kinase TOR1): implicated via orthology, IEA based on MTOR (Hsa)
- TOR2 (phosphatidylinositol kinase-related protein kinase TOR2): implicated via orthology, IEA based on MTOR (Hsa)
